Kinase: HER4 (erb-b2 receptor tyrosine kinase 4)
Species: Homo sapiens
Database: KEA3, The Kinase Library library
Content: substrates predicted from peptide-array kinase motifs

Predicted substrates (78):
- IL7R (interleukin 7 receptor)
- NAALADL2 (N-acetylated alpha-linked acidic dipeptidase like 2)
- PRRG1 (proline rich and Gla domain 1)
- PLEC (plectin)
- DDX41 (DEAD-box helicase 41)
- SON (SON DNA and RNA binding protein)
- LSM14B (LSM family member 14B)
- VAV2 (vav guanine nucleotide exchange factor 2)
- CSF2RB (colony stimulating factor 2 receptor subunit beta)
- IPO8 (importin 8)
- AHNAK (AHNAK nucleoprotein)
- PIK3R2 (phosphoinositide-3-kinase regulatory subunit 2)
- ARHGEF2 (Rho/Rac guanine nucleotide exchange factor 2)
- TMC5 (transmembrane channel like 5)
- PJA2 (praja ring finger ubiquitin ligase 2)
- PTK2B (protein tyrosine kinase 2 beta)
- MPP7 (MAGUK p55 scaffold protein 7)
- PLEKHA6 (pleckstrin homology domain containing A6)
- SCARF1 (scavenger receptor class F member 1)
- ZNF598 (zinc finger protein 598, E3 ubiquitin ligase)
- GAREM2 (GRB2 associated regulator of MAPK1 subtype 2)
- DPF2 (double PHD fingers 2)
- GHR (growth hormone receptor)
- ARAP1 (ArfGAP with RhoGAP domain, ankyrin repeat and PH domain 1)
- CD226 (CD226 molecule)
- F5 (coagulation factor V)
- ARAP3 (ArfGAP with RhoGAP domain, ankyrin repeat and PH domain 3)
- SKAP1 (src kinase associated phosphoprotein 1)
- ERBB3 (erb-b2 receptor tyrosine kinase 3)
- SLITRK6 (SLIT and NTRK like family member 6)
- SLC12A5 (solute carrier family 12 member 5)
- LRBA (LPS responsive beige-like anchor protein)
- STK4 (serine/threonine kinase 4)
- FCRL3 (Fc receptor like 3)
- MFAP1 (microfibril associated protein 1)
- CEP43 (centrosomal protein 43)
- SLC12A4 (solute carrier family 12 member 4)
- PTK2 (protein tyrosine kinase 2)
- MCC (MCC regulator of Wnt signaling pathway)
- BLNK (B cell linker)
- VAV1 (vav guanine nucleotide exchange factor 1)
- SYNE2 (spectrin repeat containing nuclear envelope protein 2)
- ARHGAP5 (Rho GTPase activating protein 5)
- DBNL (drebrin like)
- PPP2R5E (protein phosphatase 2 regulatory subunit B'epsilon)
- HCLS1 (hematopoietic cell-specific Lyn substrate 1)
- EPB41L5 (erythrocyte membrane protein band 4.1 like 5)
- CD6 (CD6 molecule)
- FGD6 (FYVE, RhoGEF and PH domain containing 6)
- GCSAM (germinal center associated signaling and motility)
- TOM1L1 (target of myb1 like 1 membrane trafficking protein)
- GAB3 (GRB2 associated binding protein 3)
- ARHGEF40 (Rho guanine nucleotide exchange factor 40)
- LRP6 (LDL receptor related protein 6)
- KCTD12 (potassium channel tetramerization domain containing 12)
- SNCB (synuclein beta)
- SH2D1B (SH2 domain containing 1B)
- PRRC2B (proline rich coiled-coil 2B)
- CD22 (CD22 molecule)
- PELP1 (proline, glutamate and leucine rich protein 1)
- SH2D2A (SH2 domain containing 2A)
- SKAP2 (src kinase associated phosphoprotein 2)
- ARHGAP35 (Rho GTPase activating protein 35)
- U2SURP (U2 snRNP associated SURP domain containing)
- BAP1 (BRCA1 associated deubiquitinase 1)
- CD300LF (CD300 molecule like family member f)
- PRRC2A (proline rich coiled-coil 2A)
- ARHGDIB (Rho GDP dissociation inhibitor beta)
- NYAP2 (neuronal tyrosine-phosphorylated phosphoinositide-3-kinase adaptor 2)
- THEMIS2 (thymocyte selection associated family member 2)
- RABGAP1L (RAB GTPase activating protein 1 like)
- ALOX5 (arachidonate 5-lipoxygenase)
- N4BP3 (NEDD4 binding protein 3)
- PAG1 (phosphoprotein membrane anchor with glycosphingolipid microdomains 1)
- MAGED2 (MAGE family member D2)
- ARHGEF10L (Rho guanine nucleotide exchange factor 10 like)
- ARHGEF4 (Rho guanine nucleotide exchange factor 4)
- TRIOBP (TRIO and F-actin binding protein)
